positive regulation of G1 to G0 transition
Rattus norvegicus, Gene Ontology annotations

Any process that activates or increases the frequency, rate or extent of G1 to G0 transition.

Identifier: GO:1903452
Synonyms: positive regulation of establishment of cell quiescence; positive regulation of G1/G0 transition; up regulation of establishment of cell quiescence; up regulation of G1 to G0 transition; up regulation of G1/G0 transition; up-regulation of establishment of cell quiescence
Parent terms: is a positive regulation of cell cycle process; is a regulation of G1 to G0 transition
Regulates: positively regulates G1 to G0 transition
Aspect: biological process
Evidence codes: ISO sequence orthology

Genes annotated directly (1):
- Rab11fip4 (RAB11 family interacting protein 4): acts upstream of or within, ISO
